NEK10 (NIMA related kinase 10)
Homo sapiens, KEA3, The Kinase Library library

Content: substrates predicted from peptide-array kinase motifs

Predicted substrates (71):
PPP1R14B, TRA2A, MUC1, PRDX1, PDHA2, BAG4, KHSRP, FASN, LHX3, TBK1, RBBP6, THADA, DHX36, DMWD, BLVRA, SHC3, GOPC, MAPRE1, SMPD4, TBC1D1, LMO7, RPS29, P3R3URF-PIK3R3, PKP2, RBM3,
ZAP70, PARD3, VIPAS39, TTN, CIRBP, PTEN, SOCS1, EIF4G2, NDUFB10, OCIAD1, TJP2, SRRM2, TTC4, PLEK2, JAK2, SLC6A4, KAZN, PKP4, KIF14, BCLAF1, PDHA1, HNRNPU, JAK3, SLC44A2, ELAVL1,
TMEM119, PAK6, RALGPS2, SKAP2, MRPL22, SRSF3, HNRNPH3, ABL1, KCNA3, SACK1F, MPL, SPATS2L, STX16, ADA, BCLAF3, PIK3R3, WBP2, TJP1, SRSF9, SRSF7, MYO1E
